Organism: Homo sapiens
Source: DGIdb

Targets (24):
- SCN9A (sodium voltage-gated channel alpha subunit 9): blocker; ChEMBL, TdgClinicalTrial
- SCN11A (sodium voltage-gated channel alpha subunit 11): blocker; ChEMBL, TdgClinicalTrial
- SCN8A (sodium voltage-gated channel alpha subunit 8): blocker; ChEMBL
- HLA-A (major histocompatibility complex, class I, A): PharmGKB
- SCN3B (sodium voltage-gated channel beta subunit 3): TdgClinicalTrial
- CA12 (carbonic anhydrase 12): PharmGKB
- SCN5A (sodium voltage-gated channel alpha subunit 5): blocker; ChEMBL, TdgClinicalTrial
- CA7 (carbonic anhydrase 7): inhibitor; GuideToPharmacology
- SCN10A (sodium voltage-gated channel alpha subunit 10): blocker; ChEMBL
- CACNA1G (calcium voltage-gated channel subunit alpha1 G): TEND, TdgClinicalTrial
- AQP4 (aquaporin 4): DTC
- SCN1A (sodium voltage-gated channel alpha subunit 1): blocker; ChEMBL, TEND, TdgClinicalTrial
- CYP3A4 (cytochrome P450 family 3 subfamily A member 4): PharmGKB
- SCN2B (sodium voltage-gated channel beta subunit 2): TdgClinicalTrial
- SCN4B (sodium voltage-gated channel beta subunit 4): TdgClinicalTrial
- SCN3A (sodium voltage-gated channel alpha subunit 3): blocker; ChEMBL, TdgClinicalTrial
- CACNA1I (calcium voltage-gated channel subunit alpha1 I): TdgClinicalTrial
- CA1 (carbonic anhydrase 1): inhibitor; GuideToPharmacology, TEND
- CACNA1H (calcium voltage-gated channel subunit alpha1 H): TdgClinicalTrial
- SCN1B (sodium voltage-gated channel beta subunit 1): TdgClinicalTrial
- SCN7A (sodium voltage-gated channel alpha subunit 7): blocker; ChEMBL
- SCN2A (sodium voltage-gated channel alpha subunit 2): blocker; ChEMBL, TdgClinicalTrial
- XK (X-linked Kx blood group antigen, Kell and VPS13A binding protein): TTD
- SCN4A (sodium voltage-gated channel alpha subunit 4): blocker; ChEMBL, TdgClinicalTrial

Compound: ZONISAMIDE
